tRNA aminoacylation for protein translation
Saccharomyces cerevisiae S288C, Gene Ontology annotations

The synthesis of aminoacyl tRNA by the formation of an ester bond between the 3'-hydroxyl group of the most 3' adenosine of the tRNA and the alpha carboxylic acid group of an amino acid, to be used in ribosome-mediated polypeptide synthesis.

Identifier: GO:0006418
Parent terms: is a tRNA aminoacylation; part of translation
Child terms with annotated genes: alanyl-tRNA aminoacylation (1); arginyl-tRNA aminoacylation (2); asparaginyl-tRNA aminoacylation (2); aspartyl-tRNA aminoacylation (2); cysteinyl-tRNA aminoacylation (1); glutamyl-tRNA aminoacylation (4); glutaminyl-tRNA aminoacylation (1); glycyl-tRNA aminoacylation (2); histidyl-tRNA aminoacylation (1); isoleucyl-tRNA aminoacylation (2); leucyl-tRNA aminoacylation (2); lysyl-tRNA aminoacylation (2); methionyl-tRNA aminoacylation (4); phenylalanyl-tRNA aminoacylation (3); prolyl-tRNA aminoacylation (2); seryl-tRNA aminoacylation (2); threonyl-tRNA aminoacylation (2); tryptophanyl-tRNA aminoacylation (2); tyrosyl-tRNA aminoacylation (2); valyl-tRNA aminoacylation (1); tRNA aminoacylation for mitochondrial protein translation (13)
Aspect: biological process
Evidence codes: IEA electronic annotation; IMP mutant phenotype

Genes annotated directly (1):
- ARC1 (Arc1p): involved in, IMP PMID:9659920

Genes annotated directly: involved in, IEA (31):
- AIM10 (putative proline--tRNA ligase AIM10)
- CDC60 (leucine--tRNA ligase CDC60)
- CRS1 (cysteine--tRNA ligase)
- DED81 (asparagine--tRNA ligase DED81)
- DIA4 (putative serine--tRNA ligase DIA4)
- DPS1 (aspartate--tRNA ligase DPS1)
- FRS2 (phenylalanine--tRNA ligase subunit alpha)
- GLN4 (glutamine--tRNA ligase)
- GRS2 (putative glycine--tRNA ligase)
- GUS1 (glutamate--tRNA ligase GUS1)
- HTS1 (histidine--tRNA ligase)
- ILS1 (isoleucine--tRNA ligase ILS1)
- ISM1 (isoleucine--tRNA ligase ISM1)
- KRS1 (lysine--tRNA ligase KRS1)
- MES1 (methionine--tRNA ligase MES1)
- MSD1 (aspartate--tRNA ligase MSD1)
- MSK1 (lysine--tRNA ligase MSK1)
- MSM1 (methionine--tRNA ligase MSM1)
- MSR1 (arginine--tRNA ligase MSR1)
- MST1 (threonine--tRNA ligase MST1)
- MSW1 (tryptophan--tRNA ligase MSW1)
- MSY1 (tyrosine--tRNA ligase MSY1)
- NAM2 (leucine--tRNA ligase NAM2)
- SES1 (serine--tRNA ligase SES1)
- SLM5 (asparagine--tRNA ligase SLM5)
- THS1 (threonine--tRNA ligase THS1)
- TYS1 (tyrosine--tRNA ligase TYS1)
- VAS1 (valine--tRNA ligase)
- WRS1 (tryptophan--tRNA ligase WRS1)
- YDR341C (arginine--tRNA ligase)
- YHR020W (proline--tRNA ligase)

Further genes annotated to more specific terms (5):
GRS1 FRS1 ALA1 MSF1 MSE1
